Set: STAT3 Inhibits Maturation of Dendritic Cells and Facilitates Cancer Progression
Species: Homo sapiens
Database: Enrichr library Elsevier Pathway Collection
Set type: genes taking part in a curated pathway
Resource: http://www.transgene.ru/disease-pathways/

Genes (16):
- CD80 (CD80 molecule)
- CD86 (CD86 molecule)
- IL10 (interleukin 10)
- IL10RA (interleukin 10 receptor subunit alpha)
- IL10RB (interleukin 10 receptor subunit beta)
- IL12A (interleukin 12A)
- IL6 (interleukin 6)
- IL6R (interleukin 6 receptor)
- IL6ST (interleukin 6 cytokine family signal transducer)
- JAK1 (Janus kinase 1)
- JAK2 (Janus kinase 2)
- KDR (kinase insert domain receptor)
- SRC (SRC proto-oncogene, non-receptor tyrosine kinase)
- STAT3 (signal transducer and activator of transcription 3)
- TYK2 (tyrosine kinase 2)
- VEGFA (vascular endothelial growth factor A)
